GO term: mitochondrion-derived vesicle
Species: Macaca mulatta
Database: Gene Ontology annotations
Description: A vesicle derived via budding from a mitochondrion. These vesicles often contain inner membrane and, much more rarely, cristae.
Identifier: GO:0099073
Synonyms: MDV
Parent terms: is a cytoplasmic vesicle
Aspect: cellular component
Evidence codes: IEA electronic annotation

Genes annotated directly (2):
- PRKN (parkin RBR E3 ubiquitin protein ligase): colocalizes with, IEA
- DNM1L (dynamin 1 like): colocalizes with, IEA
